# proton-transporting V-type ATPase complex assembly

Organism: Arabidopsis thaliana
Source: Gene Ontology annotations
Aspect: biological process
Evidence codes: IMP mutant phenotype

The aggregation, arrangement and bonding together of a proton-transporting V-type ATPase complex, proton-transporting two-sector ATPase complex that couples ATP hydrolysis to the transport of protons across a concentration gradient.

Genes annotated directly (1):
- VHA-A1 (vacuolar proton ATPase A1): involved in, IMP PMID:18441211

Further genes annotated to more specific terms (5):
AT1G05780 AT1G20770 AT2G31710 AT2G46560 AT5G52980

Identifier: GO:0070070
Parent terms: is a proton-transporting two-sector ATPase complex assembly
Child terms with annotated genes: vacuolar proton-transporting V-type ATPase complex assembly (5)
